Regulator: Maml3 (mastermind like transcriptional coactivator 3)
Species: Mus musculus
Database: RegNetwork

Targets (25):
Snw1, Ep300, Heyl, Notch3, Hey1, Hes5, Tle4, Cul1, Tbl1xr1, Notch1, Hdac7, Hes1, Hdac3, Kat2b, Kat2a, Rbpj, Fbxw7, Myc, Hey2, Notch4, Cdk8, Rbpjl, Notch2, Tle3, Maml1
